inositol trisphosphate phosphatase activity
Canis lupus familiaris, Gene Ontology annotations

Catalysis of the reaction: myo-inositol trisphosphate + H2O = myo-inositol bisphosphate + phosphate.

Identifier: GO:0046030
Synonyms: IP(3) phosphatase activity; IP3 phosphatase activity
Parent terms: is a inositol phosphate phosphatase activity
Child terms with annotated genes: inositol-polyphosphate 5-phosphatase activity (9)
Aspect: molecular function
Evidence codes: IBA biological aspect of ancestor; IEA electronic annotation

Genes annotated directly (2):
- INPP5K (inositol polyphosphate-5-phosphatase K): enables, IBA; IEA
- INPP5J (inositol polyphosphate-5-phosphatase J): enables, IBA

Further genes annotated to more specific terms (7):
- INPP5A (inositol polyphosphate-5-phosphatase A)
- INPP5B (inositol polyphosphate-5-phosphatase B)
- INPP5D (inositol polyphosphate-5-phosphatase D)
- INPP5E (inositol polyphosphate-5-phosphatase E)
- INPPL1 (inositol polyphosphate phosphatase like 1)
- OCRL (OCRL inositol polyphosphate-5-phosphatase)
- SYNJ2 (synaptojanin 2)
